Organism: Homo sapiens
Source: Alliance of Genome Resources disease annotations
Evidence codes: IAGP association of genotype and phenotype

Associated genes (1):
- BMPR1A (bone morphogenetic protein receptor type 1A): implicated, IAGP

Disease: hereditary mixed polyposis syndrome 2
A hereditary mixed polyposis syndrome that has material basis in heterozygous mutation in the BMPR1A gene on chromosome 10q23.2.
Identifier: DOID:0111686
Synonyms: HMPS2
Parent terms: is a autosomal dominant disease; is a hereditary mixed polyposis syndrome
